Compound: Caprylic alcohol
Species: Homo sapiens
Database: Probes & Drugs

Targets (23):
- GJA1 (gap junction protein alpha 1): inhibitor
- HSD17B10 (hydroxysteroid 17-beta dehydrogenase 10): biochemical pActivity 4.4
- GJA4 (gap junction protein alpha 4): inhibitor
- GJB7 (gap junction protein beta 7): inhibitor
- GJD3 (gap junction protein delta 3): inhibitor
- GJA3 (gap junction protein alpha 3): inhibitor
- GJB6 (gap junction protein beta 6): inhibitor
- GJC1 (gap junction protein gamma 1): inhibitor
- GJB4 (gap junction protein beta 4): inhibitor
- GJB2 (gap junction protein beta 2): inhibitor
- GJB3 (gap junction protein beta 3): inhibitor
- GJA8 (gap junction protein alpha 8): inhibitor
- GJB5 (gap junction protein beta 5): inhibitor
- GJD4 (gap junction protein delta 4): inhibitor
- GJB1 (gap junction protein beta 1): inhibitor
- GJA10 (gap junction protein alpha 10): inhibitor
- ALDH1A1 (aldehyde dehydrogenase 1 family member A1): biochemical pActivity 4.4
- GJA5 (gap junction protein alpha 5): inhibitor
- GJE1 (gap junction protein epsilon 1): inhibitor
- GJC2 (gap junction protein gamma 2): inhibitor
- GJA9 (gap junction protein alpha 9): inhibitor
- GJC3 (gap junction protein gamma 3): inhibitor
- GJD2 (gap junction protein delta 2): inhibitor
